Organism: Rattus norvegicus
Source: miEAA, GO Annotations indirect mature

microRNAs (14):
rno-miR-128-3p, rno-miR-132-3p, rno-miR-133a-5p, rno-miR-141-3p, rno-miR-144-3p, rno-miR-145-5p, rno-miR-146a-5p, rno-miR-21-3p, rno-miR-21-5p, rno-miR-212-3p, rno-miR-216a-5p, rno-miR-26a-5p, rno-miR-26b-5p, rno-miR-351-5p

microRNA set: regulation of neuron projection development (GO:0010975)
